# ZNF182 (zinc finger protein 182)

Organism: Homo sapiens
Source: ChEA3 tissue library, retina
Content: genes co-expressed with the factor in samples of this tissue

Co-expressed genes (300):
RGL4, ZNF343, PHF8, RBM39, ZNF266, ZNF550, ADNP, OGT, SRSF6, ZNF137P, CARD8, MSL1, SPRY3, PAXBP1, ZNF83, SRRD, ZNF337, RALGAPB, ZNF45, CEP95, ZNF235, JADE3, ERVK3-1, CH17-258A22.4, ZNF558,
SYNRG, SS18L1, ZNF227, POLR3F, DYNC1LI2, DRICH1, PPP4R1L, ZNF320, ZNF160, PANK2, DDX17, DNAAF9, CASC3, RBMX, NCBP3, ZNF551, ZNF846, ZMAT1, SETD5, KRABD4, SPIN3, HNRNPA2B1, ZNF146, C21orf91, ZNF841,
THOC2, SON, RAE1, ZNF334, SPIN4, NKRF, BRD7, ZNF419, CBFA2T2, TTI1, CASK, STX16-NPEPL1, ZNF234, INTS6L, ZNF507, OFD1, TAF4, ZNF776, TAF1, CBX1, ZNF211, NPIPB5, SCAF4, WSB1, SRRM2,
ASXL1, ZNF607, CWC25, ZNF587, NCOA6, ZNF133, IST1, LUC7L3, RPRD1B, SETD4, HNRNPH3, NPEPPS, RPAIN, PHF6, ACTR5, KIAA0753, RAB11FIP1P1, SRSF5, NPIPP1, PKNOX1, TRA2A, NXF1, MYSM1, LUC7L2, HMGN1,
CRYZL1, ARMCX4, RBL2, NINL, NONO, RFX7, ZNF473, IGLV5-52, MBTD1, H1-0, POLG2, BAZ2A, RAB2B, ZNF614, NFATC2IP, ZNF711, RBM41, GOLGA6L9, FUS, DPY19L3, ZNF134, RP5-981L23.2, KIZ, CTA-246H3.11, FNBP4,
OSGEP, IPO5P1, TARDBP, GCNT1P1, PLCG1, HMGXB4, RPGR, YPEL1, ZNF350, EWSR1, ZNF461, MED1, ZNF417, RFPL3S, RP11-242D8.2, MTCL2, YWHAE, RP11-258C19.4, RBBP6, ZIC3, LOC102724594, RALGAPA2, ACIN1, ZCCHC18, LUC7L,
ZNF749, SMC1A, LTN1, POGZ, HNRNPA3, PAFAH1B1, ZNF552, MED12, RBM6, DDX5, DDX39B, DNMT3B, SRSF11, AC240274.1, ARK2C, TGIF2, ZNF778, CLCN5, VN1R108P, PRPF38B, DHX35, TTC3, PIGA, ZNF528, WASH5P,
NPIPA7, BRWD3, ZNF587B, ZNF397, CCNL1, PCDH19, PHF21A, LRRC37B, ZNF404, NPIPA1, ZNF224, AC006449.1, AC006449.2, EIF4ENIF1, ZNF663P, RP4-669P10.19, CCDC93, DCAF5, AP000347.2, ZNF112, KDM2A, YJEFN3, RBBP9, RIBC2, FAM156A,
FAM217B, ZNF155, ZC4H2, PHC1, RNF24, ZNF175, RBM25, LAS1L, NCOA5, UPF3B, HEATR6, SYTL4, ZNF567, GPATCH8, CAPRIN2, PARP6, TXNL4B, TRAPPC13P1, MKS1, SUGP2, LL22NC03-80A10.6, ZNF664, METTL16, DCAF7, SETD6,
SCML2, DZANK1, TMEM121B, GRK3, NREP, ZNF610, ZNF154, CTC1, DLG3, CYP2D6, SMIM17, NUMB, STX16, LY6G5B, NOVA2, CPSF7, AMER1, ZNF586, HDAC8, INSM1, IFT20, NHS, RPL23AP81, RRP7BP, MTMR4,
ZNF384, ZNF565, GOLGA6L4, SCML2P2, BRD2, NXF2B, ZNF443, TAB3, RSRC2, TRIM44, USP43, ZNF738, ANKFY1, KDM6A, TTC28, THOC1, OLIG2, SEZ6L, ZNF547, PITPNB, GSE1, RBM12, ZNF23, ARMCX5, RP11-242D8.3,
HIP1, ANKHD1-EIF4EBP3, SMARCE1, ZC3H12B, AF011889.5, TM2D3, ZNF836, TP53BP1, MTATP6P26, SAFB, TMEM170A, CTPS2, CH17-5A7.1, CTD-2542C24.3, ZNF260, TCP10L3, ZNF222, LSM14B, GGNBP2, ZNF530, RTL5, BNIP3P9, RP11-1212A22.4, LRRC28, ZNF75D
